Postaxial Polydactyly, Type A8
Rattus norvegicus, Rat Genome Database disease ontology annotations

A disease characterized by the presence of postaxial extra digits (hexadactyly) on the hands and/or the feet. The anomalous digits are well formed and have nails. PAPA8 is caused by homozygous mutation in the GLI1 gene on chromosome 12q13. (OMIM)

Identifier: DOID:9008857
Synonyms: PAPA8
Parent terms: is a Postaxial Polydactyly
Evidence codes: ISO sequence orthology

Genes annotated directly (1):
- Gli1 (GLI family zinc finger 1): ISO from OMIM; ISO from ClinVar PMID:25741868
